Organism: Homo sapiens
Source: Harmonizome dataset HPO Gene-Disease Associations
Set type: phenotype
Association: gene-phenotype associations by mapping disease genes to disease phenotypes
Measurement: association by data aggregation

Genes (149):
- AAGAB (alpha and gamma adaptin binding protein)
- ABCA3 (ATP binding cassette subfamily A member 3)
- ABCC8 (ATP binding cassette subfamily C member 8)
- ACTA1 (actin alpha 1, skeletal muscle)
- ADAMTS13 (ADAM metallopeptidase with thrombospondin type 1 motif 13)
- AHI1 (Abelson helper integration site 1)
- AKT1 (AKT serine/threonine kinase 1)
- APC (APC regulator of Wnt signaling pathway)
- APP (amyloid beta precursor protein)
- ATL1 (atlastin GTPase 1)
- AXIN1 (axin 1)
- BCS1L (BCS1 ubiquinol-cytochrome c reductase complex chaperone)
- BRCA2 (BRCA2 DNA repair associated)
- BRIP1 (BRCA1 interacting DNA helicase 1)
- BSND (barttin CLCNK type accessory subunit beta)
- CACNA1A (calcium voltage-gated channel subunit alpha1 A)
- CACNA1F (calcium voltage-gated channel subunit alpha1 F)
- CASP8 (caspase 8)
- CC2D2A (coiled-coil and C2 domain containing 2A)
- CFTR (CF transmembrane conductance regulator)
- CLCNKA (chloride voltage-gated channel Ka)
- CLCNKB (chloride voltage-gated channel Kb)
- COL17A1 (collagen type XVII alpha 1 chain)
- COL4A3 (collagen type IV alpha 3 chain)
- COL4A4 (collagen type IV alpha 4 chain)
- COL4A5 (collagen type IV alpha 5 chain)
- COL9A1 (collagen type IX alpha 1 chain)
- COX10 (cytochrome c oxidase assembly factor heme A:farnesyltransferase COX10)
- COX15 (cytochrome c oxidase assembly factor COX15)
- CPAP (centrosome assembly and centriole elongation protein)
- CREBBP (CREB binding lysine acetyltransferase)
- CTNNB1 (catenin beta 1)
- CTSC (cathepsin C)
- CYP1B1 (cytochrome P450 family 1 subfamily B member 1)
- DHH (desert hedgehog signaling molecule)
- DISC2 (disrupted in schizophrenia 2)
- DNAI1 (dynein axonemal intermediate chain 1)
- DSG2 (desmoglein 2)
- DSP (desmoplakin)
- DYSF (dysferlin)
- EDA (ectodysplasin A)
- EDAR (ectodysplasin A receptor)
- EDN3 (endothelin 3)
- EDNRB (endothelin receptor type B)
- EGR2 (early growth response 2)
- ELN (elastin)
- ENAM (enamelin)
- ENG (endoglin)
- EPM2A (EPM2A glucan phosphatase, laforin)
- ERCC6 (ERCC excision repair 6, chromatin remodeling factor)
- EYA1 (EYA transcriptional coactivator and phosphatase 1)
- FBLN5 (fibulin 5)
- FGFR1 (fibroblast growth factor receptor 1)
- FOXC1 (forkhead box C1)
- FOXRED1 (FAD dependent oxidoreductase domain containing 1)
- FRMD7 (FERM domain containing 7)
- GAD1 (glutamate decarboxylase 1)
- GDAP1 (ganglioside induced differentiation associated protein 1)
- GDF6 (growth differentiation factor 6)
- GLRX5 (glutaredoxin 5)
- GPC3 (glypican 3)
- HCRT (hypocretin neuropeptide precursor)
- HPS1 (HPS1 biogenesis of lysosomal organelles complex 3 subunit 1)
- IGF2R (insulin like growth factor 2 receptor)
- IHH (Indian hedgehog signaling molecule)
- INPP5E (inositol polyphosphate-5-phosphatase E)
- ITGB4 (integrin subunit beta 4)
- JUP (junction plakoglobin)
- KCNQ1 (potassium voltage-gated channel subfamily Q member 1)
- KCNQ2 (potassium voltage-gated channel subfamily Q member 2)
- KIF1B (kinesin family member 1B)
- KIF7 (kinesin family member 7)
- KRAS (KRas proto-oncogene, GTPase)
- KRIT1 (KRIT1 ankyrin repeat containing)
- KRT16 (keratin 16)
- KRT17 (keratin 17)
- KRT81 (keratin 81)
- KRT83 (keratin 83)
- KRT86 (keratin 86)
- LAMA3 (laminin subunit alpha 3)
- LAMB3 (laminin subunit beta 3)
- LAMC2 (laminin subunit gamma 2)
- LMNA (lamin A/C)
- MBTPS2 (membrane bound transcription factor peptidase, site 2)
- MET (MET proto-oncogene, receptor tyrosine kinase)
- MITF (melanocyte inducing transcription factor)
- MLPH (melanophilin)
- MPZ (myelin protein zero)
- MSX2 (msh homeobox 2)
- MYO7A (myosin VIIA)
- MYOT (myotilin)
- NDUFA10 (NADH:ubiquinone oxidoreductase subunit A10)
- NDUFA12 (NADH:ubiquinone oxidoreductase subunit A12)
- NDUFA2 (NADH:ubiquinone oxidoreductase subunit A2)
- NDUFA9 (NADH:ubiquinone oxidoreductase subunit A9)
- NDUFAF2 (NADH:ubiquinone oxidoreductase complex assembly factor 2)
- NDUFAF6 (NADH:ubiquinone oxidoreductase complex assembly factor 6)
- NDUFS3 (NADH:ubiquinone oxidoreductase core subunit S3)
- NDUFS4 (NADH:ubiquinone oxidoreductase subunit S4)
- NDUFS7 (NADH:ubiquinone oxidoreductase core subunit S7)
- NDUFS8 (NADH:ubiquinone oxidoreductase core subunit S8)
- NHLRC1 (NHL repeat containing E3 ubiquitin protein ligase 1)
- NME1 (NME/NM23 nucleoside diphosphate kinase 1)
- NPHP1 (nephrocystin 1)
- NSDHL (NAD(P) dependent 3-beta-hydroxysteroid dehydrogenase NSDHL)
- ORC1 (origin recognition complex subunit 1)
- PDGFRL (platelet derived growth factor receptor like)
- PEX1 (peroxisomal biogenesis factor 1)
- PIK3CA (phosphatidylinositol-4,5-bisphosphate 3-kinase catalytic subunit alpha)
- PKD1 (polycystin 1, transient receptor potential channel interacting)
- PMP22 (peripheral myelin protein 22)
- POMGNT1 (protein O-linked mannose N-acetylglucosaminyltransferase 1 (beta 1,2-))
- POMT1 (protein O-mannosyltransferase 1)
- POMT2 (protein O-mannosyltransferase 2)
- PPM1D (protein phosphatase, Mg2+/Mn2+ dependent 1D)
- PRX (periaxin)
- PTCH1 (patched 1)
- PTCH2 (patched 2)
- PTPN11 (protein tyrosine phosphatase non-receptor type 11)
- RB1CC1 (RB1 inducible coiled-coil 1)
- RPGRIP1L (RPGRIP1 like)
- SAT1 (spermidine/spermine N1-acetyltransferase 1)
- SCN5A (sodium voltage-gated channel alpha subunit 5)
- SDHA (succinate dehydrogenase complex flavoprotein subunit A)
- SELENON (selenoprotein N)
- SFTPB (surfactant protein B)
- SFTPC (surfactant protein C)
- SIX3 (SIX homeobox 3)
- SLC25A38 (solute carrier family 25 member 38)
- SLC67A1 (solute carrier family 67 member 1)
- SNAI2 (snail family transcriptional repressor 2)
- SOD1 (superoxide dismutase 1)
- SOX10 (SRY-box transcription factor 10)
- SPTA1 (spectrin alpha, erythrocytic 1)
- SQSTM1 (sequestosome 1)
- SUFU (SUFU negative regulator of hedgehog signaling)
- SURF1 (SURF1 cytochrome c oxidase assembly factor)
- TGFB3 (transforming growth factor beta 3)
- TGFBR1 (transforming growth factor beta receptor 1)
- TMEM216 (transmembrane protein 216)
- TMEM67 (transmembrane protein 67)
- TNFRSF11A (TNF receptor superfamily member 11a)
- TP53 (tumor protein p53)
- TPM3 (tropomyosin 3)
- TSG101 (tumor susceptibility 101)
- VSX1 (visual system homeobox 1)
- WNT3 (Wnt family member 3)
- WT1 (WT1 transcription factor)
- ZMPSTE24 (zinc metallopeptidase STE24)

Set: heterogeneous
Link: http://compbio.charite.de/hpoweb/showterm?id=HP:0001425
